Organism: Drosophila melanogaster
Source: Gene Ontology annotations
Aspect: biological process
Evidence codes: IBA biological aspect of ancestor; IEA electronic annotation; IMP mutant phenotype; ISS sequence or structural similarity

Genes annotated directly (2):
- Paics (PAICS bifunctional enzyme): involved in, IMP PMID:10757766; IEA; IBA
- CG11089 (uncharacterized protein): involved in, ISS; IBA; IEA

Genes annotated directly: involved in, IEA (5):
Gart, Pfas, Prat2, Adsl, Prat

GO term: 'de novo' IMP biosynthetic process
The chemical reactions and pathways resulting in the formation of IMP, inosine monophosphate, by the stepwise assembly of a purine ring on ribose 5-phosphate.
Identifier: GO:0006189
Synonyms: 'de novo' IMP anabolism; 'de novo' IMP biosynthesis; 'de novo' IMP formation; 'de novo' IMP synthesis
Parent terms: is a IMP biosynthetic process
